Organism: Drosophila melanogaster
Source: Alliance of Genome Resources disease annotations
Evidence codes: IEA electronic annotation

Associated genes (2):
- narya (narya): implicated via orthology, IEA based on RNF212 (Hsa)
- nenya (nenya): implicated via orthology, IEA based on RNF212 (Hsa)

Disease: spermatogenic failure 62
A spermatogenic failure that is characterized by male infertility due to nonobstructive azoospermia with complete metaphase arrest at the spermatocyte stage that has material basis in homozygous or compound heterozygous mutation in the RNF212 gene on chromosome 4p16.3.
Identifier: DOID:0112351
Synonyms: SPGF62
Parent terms: is a autosomal recessive disease; is a spermatogenic failure; is a azoospermia
